Organism: Nakaseomyces glabratus CBS 138
Source: Gene Ontology annotations
Aspect: biological process
Evidence codes: IEA electronic annotation

Genes annotated directly (1):
- CAGL0L02211g: acts upstream of or within, IEA

GO term: cellular response to amino acid stimulus
Any process that results in a change in state or activity of a cell (in terms of movement, secretion, enzyme production, gene expression, etc.) as a result of an amino acid stimulus. An amino acid is a carboxylic acids containing one or more amino groups.
Identifier: GO:0071230
Synonyms: cellular response to amino acid
Parent terms: is a response to amino acid; is a cellular response to acid chemical
